# somite 20

Organism: Mus musculus
Source: Alliance of Genome Resources curated wild-type expression
Aspect: anatomical structure

Genes expressed here (5):
- Pax1 (paired box 1): (TS15, RNA in situ) PMID:7915533
- Hoxd8 (homeobox D8): (TS15, RNA in situ) PMID:11311170
- Hoxc8 (homeobox C8): (TS14, RNA in situ) PMID:7915631; (TS15, RNA in situ) PMID:11311170
- Hoxa9 (homeobox A9): (TS18, RNA in situ) PMID:40082722
- Hoxb8 (homeobox B8): (TS15, RNA in situ) PMID:11311170

Identifier: EMAPA:16465
Parent terms: is a trunk somite; part of trunk paraxial mesenchyme
